Organism: Homo sapiens
Source: Enrichr library Rare Diseases AutoRIF ARCHS4 Predictions
Set type: genes associated with a disease
Resource: https://amp.pharm.mssm.edu/geneshot/

Genes (200):
APOB DOCK6 UGT2B10 PTPN21 RAB17 IRS1 RARRES2 SERPIND1 ITGA1 AFDN KANK2 SH3D19 NR1H4 LAMB1 NR5A1 AHSG ALDH3A2 PTPRG WWC2 MXRA7 CALD1 PLXNA3 AJUBA SLC12A4 COL16A1
SLC35F5 MYLK PLOD2 PXDN EHD2 SEMA4G AMBP PTPN14 AGT ASAP3 TEAD1 SH3PXD2B CFI ITIH3 TGFBR3 OAF NAV2 FN1 MST1 SERINC2 G6PC1 CTNND1 FERMT2 CPB2 ARSL
RTKN SLC47A1 CYP17A1 APOH BCAR1 FAM114A1 POR CDC42EP1 A2M NDST1 FBLIM1 FKBP9 EHBP1 FMO5 SLC39A14 ADAMTS1 ABCC6 CHST3 EXT1 KIRREL1 SEC16B ANG PROC PTK7 TNS2
FKBP10 SERPINA5 COBLL1 DENND2B ATRN TBX3 COL5A2 NFATC4 SULT2A1 FGA PLOD1 EPHX1 SEC23A CHPF SH3PXD2A EVC NOMO1 C4A DLG5 SCARB1 LAMB2 ITIH2 RGN CNOT12 LAPTM4A
CDC42BPB PLXNB1 MLXIPL SH3BP4 CFB SLC38A3 PEG3 CKAP4 SERPINH1 F11 GATA6 DAB2IP SLC2A10 RP11-903H12.5 MAT1A ERBB3 COL27A1 CYP11B1 LRP6 HNF4A PDGFRB PHLDB1 TF DLC1 ADAMTS2
MYO1B NID1 ADH6 C1R ASGR2 DOCK1 CYP21A2 SERPINF2 PCYOX1 ALB FGFR4 AOX1 F2 SERPINF1 PTPRK SPATS2L SERPINA3 SLC13A5 CDH11 LRP5 GPT2 HPN PTPRF SEPTIN10 PIPOX
HDLBP MXRA8 YAP1 LDLR ADGRA2 FRAS1 JCAD SMARCA1 C7 FGL1 ACSS3 DAG1 SERPINA7 H6PD LAMA4 C4B MST1P2 CP FTCD COL18A1 PARVA OBSL1 TEAD3 PAH ASGR1
SCARF2 MRC2 FBLN1 TJP1 GPC3 PCSK6 PRODH2 ADCY6 RRBP1 SPTBN1 SHROOM3 VASN FSTL1 ARHGEF17 C1S CTNNA1 C3 OSMR F7 EFEMP2 STAR A1CF LRP1 DDR2 SNX33

Gene list: MURCS association
